# chlorophyll a catabolic process

Organism: Arabidopsis thaliana
Source: Gene Ontology annotations
Aspect: biological process
Evidence codes: IDA direct assay; ISS sequence or structural similarity

The chemical reactions and pathways leading to the breakdown of chlorophyll a.

Genes annotated directly (2):
- CYP89A9 (cytochrome P450, family 87, subfamily A, polypeptide 9): acts upstream of or within, IDA PMID:23723324
- MES16 (methyl esterase 16): involved in, ISS PMID:16384908

Identifier: GO:0033310
Synonyms: chlorophyll a breakdown; chlorophyll a catabolism; chlorophyll a degradation
Parent terms: is a chlorophyll catabolic process
